Organism: Mus musculus
Source: MSigDB 2026.2.Mm, Mammalian Phenotype Ontology

Members (5):
- Afp (alpha fetoprotein)
- Ggt1 (gamma-glutamyltransferase 1)
- Olfm1 (olfactomedin 1)
- Semg1 (semenogelin 1)
- Tgm4 (transglutaminase 4 (prostate))

Gene list: MP_FAILURE_OF_COPULATORY_PLUG_DEPOSITION
inability to initiate and/or complete the deposition of a plug of sperm or other gelatinous material into the opening of the vulva by a male at the termination of copulation
Exact source: MP:0030983
